importin-alpha family protein binding
Canis lupus familiaris, Gene Ontology annotations

Binding to a member of the importin-alpha family.

Identifier: GO:0061676
Parent terms: is a protein binding
Aspect: molecular function
Evidence codes: IEA electronic annotation

Genes annotated directly: enables, IEA (5):
CDADC1 DHX9 EI24 KPNB1 TPX2
